Organism: Homo sapiens
Source: Harmonizome dataset Klijn et al., Nat. Biotechnol., 2015 Cell Line Gene Expression Profiles
Set type: cell line
Association: gene-cell line associations by differential expression of gene across cell lines
Measurement: gene expression by RNA-seq

High expression (1593):
SCUBE3, ZRANB2-AS1, LMOD1, CORIN, CCDC71L, MBNL1-AS1, CYP2U1, BTBD8, HSPB6, IRAG1, CNNM2, TMEM200B, ZBTB47, HABP4, PKD2, AOC3, MXRA8, LINC00933, ADCY9, PIP5K1C, STX12, SELENOM, LBH, RBPMS, LOC100652768,
LIMS2, PLA2G15, STOML1, TNS1, SERINC4, EFEMP2, ZDHHC1, ACTA2, DDAH1, TAGLN, MIR4687, SNTB2, LOC645513, PCSK6, ZBTB4, MRAS, SAP30L-AS1, INAFM2, MXRA7, CYBRD1, MGAT5, MIR4743, CSF1, SGMS2, FHIP2B,
MFGE8, MYLK, DMPK, CLIP3, CTIF, CACNA1C, MAN2B2, COX7A1, LDLRAD2, TPM2, LOX, PDE5A, DNAAF9, MYL9, DNAJB14, RTL8C, AP2A1, DCTN1, PCYOX1, TWSG1, CYB5R3, TSC22D1-AS1, MYLK-AS1, SAR1A, HEBP1,
RECK, BCL2L2, BDH2, MAP3K20-AS1, C1orf198, HSD17B6, SPON2, MIR4800, CACNB2, POFUT2, TMEM220, ARSB, NEXN, HCFC2, TNFSF12, STON1-GTF2A1L, PCSK7, CDIPT, MIR671, GABARAPL1, INPP5A, COPZ2, RARS2, STON1, EVI5L,
PODNL1, MAP3K20, PARD3B, SPRYD3, IGIP, SMPD1, KANK2, ZFAND5, TBC1D19, MLXIP, FZD7, NABP1, GALNT18, CDS2, ARHGAP1, FYCO1, BACE1-AS, NEXN-AS1, FAS, MIR22, TMEM127, MARCHF2, PARVA, SIDT2, ARID5B,
RASL11A, SPATA9, PIK3IP1, ADH5, LOC100129550, LAMTOR3, RMDN3, CALD1, FKRP, TK2, KCTD10, SPCS3, SLC38A12, SERINC1, DIPK1A, GINM1, ARSK, CALCOCO1, NPTN, LYRM9, MAPK3, DIXDC1, ACOX3, SCARF2, JDP2,
SGSH, PGRMC2, CHPF2, PEAK1, ANO10, TBC1D2B, ABHD4, LMCD1, LRP1, CLMP, ITGA1, SLC39A13, LRFN3, CYB5D2, MYH11, RABAC1, TECPR2, ZFHX2, GJD3, ARSA, NPAS1, SYT15, AMIGO1, PLPP1, TEAD3,
FRY, NACC2, PIGZ, PELO, FBXL9P, NCDN, SPAG8, SHISA4, INTU, LCLAT1, MAN1C1, WFS1, TRIM32, SNX19, SSPN, PHTF2, SLC12A4, VAMP3, GNPTG, TMEM35B, NATD1, PDLIM2, DEXI, LRP10, C1S,
ZER1, CNN1, MR1, LATS2, SYDE2, TMEM115, PPP1R12B, DACT3, DENND10, FAM47E-STBD1, NEO1, PRRT1, CCDC81, LRRN4CL, LOC100507053, FAXDC2, HDAC5, CCDC92, TMEM106A, DORIP1, STBD1, BACE1, ADAMTS7, LZTS2, ATP6V1E1,
JAZF1, POTEI, RND3, CERCAM, RUSC2, ZFYVE9, CDKN1A, SSX2IP, ARL6IP5, SLC38A7, LOC653160, DHRS3, KANK1, ITFG1, BLTP1, NPR2, MEIS3, BMERB1, ST6GALNAC6, MIR4685, POTEJ, SLC30A4, MAP1A, RILPL1, ARMCX3-AS1,
KCNK6, PPP2R5B, TGFB1I1, YPEL5, BMPR1A, TMEM167B, MAP1LC3A, PPP1R12C, UST, LMO7, NECAP2, FZD4, BMPR2, RASD2, RASSF2, CCDC107, FHL1, KLHDC8B, ANTXR1, MINDY2, TCTA, SSC5D, STOM, ZYG11B, LOC728730,
INMT-MINDY4, TPRG1L, DRAM1, FAM13B, ARRDC4, HAPLN3, CAP2, RDH10, PLCD1, FARP1, FLYWCH1, PSKH1, HTR7P1, NRBP2, MXD4, CYB5R1, PINK1, TM2D1, SERAC1, ADD1, CD81, SLC1A1, VASN, HEATR5A, HPS1,
DAPK3, ADAMTSL5, DAB2, H2BC4, PALLD, TMEM8B, B3GNT9, PSMG3-AS1, ZMAT3, PLBD2, NKIRAS1, AK3, SEC31A, TSTD3P, ILK, TAX1BP3, IGFBP7, LOC145694, MAGI1, NMNAT1, LOC100505564, ISCU, SGTB, ARMC9, SNX33,
SLC17A5, ATOH8, VAMP2, FAM114A1, RRAS, GARRE1, RAB23, GSTM2, STIM1, SGMS1, GPR155, TESK1, RSU1, IFI27L2, TCEAL3, CRY2, SBDSP1, C1R, UBXN6, INAFM1, KLHL21, RFTN1, GPX3, WBP1L, H2AC6,
DENND2B, DTD2, RTN4, SNX18, TRAM1, MAP2K3, ANKH, SUSD6, MAP1LC3B, LEPROT, MIR4667, PLPPR2, DNAJC30, TNFRSF10D, EVA1B, PKD2L2, CD99, GADD45B, TOM1, KLHL10, JAM3, CAPN12, TVP23C, LRRC17, PRAF2,
OPTN, CTNS, TIMP1, ANKRD42, DEPP1, STIMATE-MUSTN1, LDAF1, CDCP2, BDNF-AS, SCAMP4, COL1A1, NLRX1, PHACTR2, APOL2, CLIP4, QSOX1, SERINC3, PLEKHO2, L3MBTL3, FICD, MPZL1, TMEM9B, FBLIM1, SGCB, CREB3L1,
CSRP2, CNPPD1, LASP1NB, ATP6V0E1, MIR22HG, CPED1, PDLIM7, GLS, HIC1, RAB11FIP5, SARM1, MEGF9, IGFBP6, FERMT2, B4GALT7, LPP, RCN3, FAM219B, LOC100130172, TMEM185A, WTIP, SNPH, RNF141, NUDT18, MTCH1,
COL12A1, CPLANE2, PTPN21, NPHP3-AS1, STIMATE, PI4K2A, MN1, RNF11, CRELD1, CHPF, LRRC8A, CREB3, IFFO1, CCN2, BBS1, LOC653739, PITX1, MARK4, ZSWIM4, KLHL20, SMAD9, FKBP9, SLC2A1-DT, GORASP1, ZNF25,
C1RL, TMEM50A, MFAP4, GLRX, C6orf89, DSTN, FCHSD2, TMEM175, NISCH, C2CD2, TRIM22, PARP3, COBLL1, EMILIN1, NAV3, HERC3, CNST, MIRLET7BHG, ATP10D, IGFBP4, RFNG, PAPSS2, SLC20A2, PPP4R4, TXNDC15,
PXDC1, TLCD2, SMARCD3, TRPM4, BCL2L13, FDX2, SUMF1, SIL1, NBEAL1, KCTD20, ACVR1, CYB561D1, LOC100506486, AAMDC, GORASP2, CHST7, RBM43, CAMTA2, TNXB, USP35, EEA1, CTSO, GPC1, USP53, TMEM129,
ARMCX3, ADGRA2, BOC, ZNF654, FOXN3, FEZ1, C3orf38, GBP2, MAGI2, SLC71A1, ZFYVE1, TMEM59, PLSCR3, LOC100506990, NAGLU, NDEL1, NIPAL3, ENG, HSPG2, FHIP2A, PTCHD3P1, USP46-DT, LINC00663, SLC35F5, ENDOD1,
SAMD8, LOC100287837, MAPKBP1, UBE4B, AJM1, LGMN, P2RX5-TAX1BP3, ABCC4, TMEM263, TMEM165, MOSPD2, TRPC1, SHBG, CPQ, PKIG, KLHDC1, HEXA-AS1, SAMD14, SLC46A1, ANTXR2, SMAD7, TSPO, PRICKLE2, RNF185, YIPF5,
RTL8B, VSIR, SLC36A1, ANO1, NAGPA, ZFAND3, RP9P, ABHD16A, PDE4C, ITGAE, EXT1, ITPRIP, KIF1C, ADM, FBXW5, SAMTOR, RAB43, ATP8B2, FEZ2, SLC2A13, TOGARAM2, CAMK2N1, PKD1, LMF1, PCDHGB5,
WASHC2A, TANGO2, OST4, SERINC2, CCDC146, THAP8, MYADM, BDNF, EPG5, C1orf54, BST1, FADS3, SAMD4A, SLC41A3, FANK1, TOLLIP, TBC1D12, SYNPO, DHRS7B, BTBD19, NEK7, TCF7L1, APBA1, AP1G1, LAMA2,
SCP2, PRSS12, GNA11, SYNC, ANXA6, SLC38A10, BTBD9, SLC25A28, PLXDC1, SPHAR, SH3PXD2A, GPR176, NPDC1, CIMIP2B, NPHP3, ATP6AP2, GALNT10, LOC100268168, EHD2, METTL22, MTFR1L, RGS11, C3orf18, CEMIP, JCAD,
DGKA, SLC4A3, SLC66A2, FTX, LOC100507507, CLN5, UBR3, RHBDF1, PCDHGB4, ATOSB, SEPTIN11, TTLL7, GSDME, STK38, SUFU, ADPRM, GLT8D2, CAMK2D, GAS6, LUZP1, MEGF6, DOCK7, ATL1, SUSD1, AGPAT3,
LMBRD1, CHAC1, LACC1, DNAJB5, ZC3H7B, GBP1, C11orf24, CHRNE, MAPK7, LAMB2, DCTD, OAZ2, IDUA, PALM, PMM1, FBXO31, TMEM234, SECISBP2L, FLNC, PCDHGA4, ERMAP, ARF4, BAG2, CORO6, GET1,
BTN3A3, FGFR1, LTBR, AKAP6, CKMT2, ZEB1, GAL3ST4, KIAA1671, CERS5, MICU1, WNT2B, PRKACB, FAM8A1, EXOG, H4C8, LAPTM4A, YPEL2, MSRB2, SEC23A, IVNS1ABP, RFTN2, OSBPL1A, BCYRN1, CREBRF, SYNM,
RETREG2, PCDHGA3, RABGAP1, KLC1, PEA15, TSC22D2, RRAGB, PCDHGA2, SLC49A4, ZHX3, VPS9D1, CHST3, CDC42EP3, PLEKHM1, GDE1, SPARCL1, KDELR3, MDGA1, DEGS1, PPM1M, CPEB2, TBC1D13, GGN, MMP19, EXOC6B,
CTBS, CHIC2, FSTL1, AVEN, TMEM256-PLSCR3, FBXL18, VPS39, PCDHGA6, TMEM240, LTBP2, COQ10B, PCDHGB3, SARAF, EVI5, PCDHGA7, NFYB, HIP1, CD99L2, ABCC10, DDR2, FBXW7, TIMP2, KIF17, CCSER2, NFATC4,
MIGA2, SELENOW, ATP7A, LACTB, THBS2, H3C4, PCDHGA12, PLXNA3, PCDHGA1, PGAP6, MINDY3, RCAN1, FAM234A, SNAPC3, VPS26C, KIAA0513, PCDHGA8, PCDHGA5, NEK10, MINPP1, CMYA5, TMEM117, TVP23B, RHOQ, MARVELD1,
PCDHGA10, PCDHGC4, SLC43A2, PLEKHH2, SEC24D, GASK1B, DLG5-AS1, PCDHGC5, FABP3, MAGED1, SLC35C1, ADHFE1, VCL, MBNL1, PCDHGB1, WWC2, PITPNM2, PCDHGB6, DNAI4, SEC22B, SBDS, PCDHGB7, ARHGAP24, PCDHGA11, FLT3LG,
SIN3B, RHOBTB1, DYNC1LI2, ARHGEF17, MIGA1, PREPL, ST7L, F8, LMBR1L, ZFYVE21, ZYX, PCDHGA9, PCDHGB2, VPS18, SLC25A27, SDF4, C5orf24, GRK5, OXTR, BSDC1, RETSAT, MRC2, MBD5, SLC9A1, TMUB2,
GARIN1A, NRSN2, DUSP1, FBN1, TCP11L2, SMG6, HDAC11, USP4, FZD1, CHIC1, EMC7, GEMIN2P2, CITED2, USP46, PLEKHA3, PLA2G4C, DUSP19, ACCS, ZNF449, RNF24, LPP-AS2, TMEM45A, SLC15A3, RMDN2, TP53INP2,
PELI3, RHOBTB3, YIPF3, MGAT1, ADAM19, ZCCHC24, KIRREL3, CTSF, SLC41A1, EPAS1, AMFR, RIPOR3, CTSK, TMEM222, KIF13A, DENND10P1, FAM174A, PBXIP1, PHF1, ITPR1, MAN1B1, DHDDS, KCNC4, TP53I11, NAALADL1,
PPP5D1P, KCTD21-AS1, APBB1, CKAP4, LOC100506476, H2AC7, SELENON, FIG4, COL16A1, CDKL1, SKI, CSGALNACT2, STIM2, LRP5, CNN2, DYRK3, TRAPPC1, NOTCH3, ISOC1, LEPR, REEP2, UBE2Q2, TERF1, MAPRE3, MYH10,
SLC38A2, SLC25A20, VKORC1, FSTL3, RHBDD1, RNF146, MAP3K3, TIGD6, NCSTN, RAB11B-AS1, SCYL1, ZNF578, KNDC1, DCUN1D3, PRRT3, DNAAF8, DUSP3, SLC3A1, LOC286437, CFL2, DYNC1I2, ZNF503, GPX8, CDADC1, FSCN2,
GDPD5, SH3D19, NDFIP1, HAPSTR1, KCTD21, BTRC, TBC1D17, ZNF580, SLC33A1, CEBPD, SYDE1, MALINC1, ATP2B4, BBS4, VTN, CRIM1, ZFP36L2, KIAA1614, NID2, MYOM1, NIPAL2, CNTNAP1, ZNF154, TPST1, PNPLA6,
RNH1, PBLD, SPATA31H1, KIF7, ARLN, BMP6, ABHD17B, ATP6V1H, PGBD3, YAF2, UBE3B, HSPB1, MIR2277, A1BG-AS1, ANKRD34A, TPM1, SLC30A7, CLIC4, UBA7, NFIC, HACD1, OSCP1, CARINH, POLR2L, PLXND1,
HS6ST1, MANBA, CALHM2, MCAM, SZRD1, FBXL22, HECTD2, LOC100133039, RASSF3, SYNE1, TMEM42, DNAJB2, NCKAP5L, NT5C1B, SLC31A2, GIT2, SSBP3, ARB2A, PDE4DIP, HDIP1, MIR637, SLC5A2, FBXO30, TPD52L1, TMEM184C,
TBCK, FLJ23867, NUCB1, DHRSX, CRISPLD2, FAM89B, SPTBN4, NUMBL, FBXL2, RASA4B, APOL1, SLC2A12, FAM131B, PLPP3, MMAA, MGARP, CCDC152, MBNL2, GRAMD2B, TNFRSF1A, HSD17B14, TMEM219, GLIS2, PTPRM, NAGPA-AS1,
UROS, CSRP1, SCARB2, PLAGL1, PPIC, TFE3, MIR1229, ZDHHC24, CEBPB, EIF4G3, FAM86FP, SLC25A18, DNAJB4, CNEP1R1, C19orf12, DDA1, WASHC2C, RAB3GAP1, KIAA1191, TCEAL1, SELENOP, HGSNAT, CRLF1, DUSP14, NBPF3,
ARMH4, TLN1, FBXL17, TMEM60, RASA4, TOM1L2, ZNF674, SLC35A5, AAK1, ITGB5, SAMD11, EZH1, PIGB, PTCH2, PRNP, P3H3, PAM, TNS3, UBE2Q2P1, FTO, ZDHHC8, CCDC136, TMOD1, CCND3, HEG1,
NR1H2, KLHL3, DPH3, LOC646471, SNAI3-AS1, TSLIG3A, LRPAP1, CCDC80, ZACN, ASAP3, CACNA1A, RGL1, ANKRD24, TSPAN31, VGLL4, ACOX2, VPS53, MRNIP, SLC9A6, NFIX, EOGT, GPRASP2, TMEM242, ALX3, SLC10A3,
CPNE5, COL6A2, TCEAL9, MOSPD1, ARAF, PPP1R36, PNPLA2, SNX11, ACTN1, FAM229B, TMEM59L, MEIS1, TRADD, STING1, COMT, CBY1, ACTR1A, FBXL5, SLC35B3, SRF, ITM2B, RGS5, SCO1, PNMA2, DNAJB9,
TSPAN17, SLC9B2, FBXO9, LOC124685, IGFBP3, GRIN3B, GPR137B, TRAPPC2, ALG2, IQSEC1, CEP104, TEX2, A4GALT, LRP3, MIR4761, ANAPC13, LCA5, REEP5, PCAT6, TBC1D8B, GUK1, CBLN3, RRBP1, SLC51A, LNPK,
SHISA5, CA5B, SLC46A3, RAB3A, AMOTL2, MFSD1, BNIP3L, CNPY4, ANO6, KIDINS220, CCDC149, HMGN2P46, TGFBR2, FAM167B, TCAF1, TMEM187, RAB29, TLK1, TNFAIP1, EXTL2, ZBTB18, SLC61A1, VAMP7, LDLRAD4, LRP6,
LRP12, TRAK2, BEST1, LRRC41, LASP1, PLK3, TNFSF13B, CRAT, IL11RA, RAVER2, SLC2A11, VAMP5, ARHGEF25, ICAM5, BTN2A1, ATP6V0C, CDC50A, PPDPF, MEIS2, UBTD1, H2BC21, STRIP1, STAT2, TXNDC5, MTMR3,
DCTN1-AS1, RGMB, RDH14, CIBAR1, UTP14C, TCEAL4, RNF103, IL18BP, COL6A1, CTTNBP2NL, PLEKHM3, KCTD11, WNK4, EPHX1, BCL6, BLOC1S5-TXNDC5, TCTN3, COLGALT2, INE2, MPPE1, GTF2IRD1P1, TOR1B, OSTM1, RRAGC, ARMCX5-GPRASP2,
KCTD7, ASAH1, ACYP2, PDZD7, SCOC, CCPG1, LOC399900, YIPF2, MIR4658, LRRC27, USP30-AS1, GPR135, ROCK2, ACTRT3, WIPI2, WDR47, ZNF281, KATNIP, TGFBR3L, RAB3B, PHLDA3, DBN1, FKBP14, BBOF1, DYNLT4,
RAB11FIP3, RIC1, ALDH1L2, TMEM80, LMF2, RASSF1, LZTR1, NINJ1, LOC256880, PLEKHM2, FAM161B, FNDC5, TRIM8, MIR635, C4A, TTLL1, MIR4641, ORMDL3, TMEM232, ZDHHC14, SPOCK1, PLD3, MUL1, BPGM, TSPYL1,
RGMB-AS1, FCGRT, DIP2C, MIER2, MIR4647, PACS1, CD302, NUDT6, SLC25A16, AK1, RHOB, CES2, MORF4L1, PPP1R12A, RPL23AP82, JKAMP, CBX6, P4HA2, PCDHGC3, SORBS3, CCDC127, C4B, LOC100128979, RTN2, VPS13A,
SPARC, LIN7B, ADGRG4, LOC100294033, PRICKLE1, C4B_2, DNAAF4-CCPG1, NPR3, IFT20, GOLGA6L5P, ITPRIPL2, WNT5B, ROGDI, MIR4750, USP20, MIR564, ELL2, FNIP2, TMED7, BTN3A1, TMEM63B, ERLEC1, SH3BGRL2, RAB4B, CCNDBP1,
SBSPON, ZBED1, ARHGAP5-AS1, MYL5, SMTN, IFT43, PJA2, TMEM140, CTHRC1, GNAI2, FGF2, TSPAN3, ZDHHC7, CDC37L1, DSE, ALOX12, CAPN5, DUBR, NOMO2, LARP6, TSPAN10, EMC3, H1-2, DSTYK, CXCR5,
COL4A2, CDR2, CATSPERE, TSPAN4, TPBG, VAMP4, HSBP1L1, FAM120B, ALG11, BAG3, EXD2, TRAK1, SHFL, GPRASP1, PLAT, LMBRD2, PDE4A, KLF9, ORAI3, HECW2, UNC119, SH3BGRL, GATD1, PTK2B, VPS37A,
SYNGR1, MAP4K5, ZNF610, NLGN2, C17orf107, SOCS5, TRIM78P, PAPPA, WIZ, SNX12, ZNF846, SORT1, ARHGEF10L, AP5Z1, FBXL13, ACBD3, WASHC3, SEC62, SDF2, GPRC5B, RHCE, MYO1C, SYNGR3, CD72, TRAPPC14,
HSPA2, NR2F2, POMT1, PICALM, TPGS1, PLIN2, APOL6, TACC1, TMED7-TICAM2, TMOD2, NAAA, H2AJ, STARD5, GNPTAB, REXO2, PHETA2, GTF2H1, ITGAV, TBC1D20, ST20-AS1, NRBF2, NXN, MAP3K7CL, AP3S2, APOL3,
TBCEL, MIR3652, NECTIN3, NT5C1B-RDH14, GSN, MYH3, NPHP3-ACAD11, ANGPTL4, PPP2R1A, CEP126, WBP1, GLIPR2, FKBP7, TPST2, EXD3, GPSM1, DIRAS1, TCTN1, KLHDC2, GLIPR1, ANKRD53, TRAPPC12, STS, GAB1, LOC439994,
LOC644936, TBC1D23, PLIN3, ATG7, CST3, KIAA0825, ATXN2, SAXO4, HIF1AN, DOP1A, STAT1, PLEKHO1, ETFDH, MAGT1, ZC3H7A, SHOC2, ARL8A, CALU, PBX3, MSRA, TMEM245, ANXA11, MITF, CTR9, MYL12A,
TRIOBP, CNKSR3, GNAI1, SDSL, CIDECP1, TP53I3, RAB2A, VAMP1, ECHDC2, AOX1, FKBP10, HLA-E, FAM43A, TNFSF4, WDR41, ARPC4-TTLL3, IL6ST, SLC9D1, KCNRG, LOC100133091, CBARP, DMWD, FAM86DP, SRP14, SNED1,
CNTD1, PHLDB1, LOC100129033, PTDSS2, SYT11, SLC48A1, KLHL9, TPGS2, CFAP410, CYTOR, MOB2, PTPRK, SMPDL3A, GRN, PHF20, ADCY5, LINC-PINT, CIRSR, LOC100510710, TRPV2, NPR1, WIPI1, CAVIN1, PEF1, PHKB,
WHAMM, TSPYL4, S1PR2, CBX7, PHETA1, LOC440028, YIPF4, TNS2, BBLN, PXK, DHX58, GLB1, HPS5, CPT1C, PRKAR2B, ARMCX6, GID4, EXOC1, BBS9, RNF41, GLTP, CCS, ARL8B, C8orf58, NLK,
DISP1, VAT1, SYNJ1, SH2D5, ATE1OSP, PMP22, LHPP, FBXO42, MIR4754, RBFOX2, PIPOX, AGA, PHAF1, HMGCL, HPD, TAF13, SNX29, GABARAPL2, NPC1, LOC100131132, TMEM87B, AHCYL1, ARFIP1, POLN, PML,
ABCC1, ULK1, RASSF4, ABCA1, SNX21, IL17RA, ID3, UNC45A, B4GALT2, SNX30, AMPD3, C2orf69, DNAPTP3, ZCWPW2, SMAD6, TNFSF12-TNFSF13, PDK2, CCDC159

Low expression (44):
NEK2, CDK1, SPC25, SKA1, HNRNPR, SKA3, SNORD26, TOP2A, KIF2C, CKAP2L, NDC80, FANCD2OS, RRM2, NCAPG2, CCDC138, PCLAF, PRC1-AS1, GLE1, NUSAP1, MKI67, SPAG5, CDC45, ORC1, PRC1, CDC25C,
ADM5, DLGAP5, BUB1B, FBXO5, CENPM, SPC24, KIFC1, HMMR, HNRNPA2B1, CENPK, RBMX, PRR11, TIMELESS, CDCA3, BRCA2, PRIM1, CIT, MCM4, CKS2

Set: HS 255.T
